Organism: Mus musculus
Source: miEAA, GO Annotations indirect mature

microRNAs (3):
mmu-miR-1195, mmu-miR-1199-5p, mmu-miR-3089-5p

microRNA set: lactosylceramide 4-alpha-galactosyltransferase activity (GO:0050512)
